Organism: Mus musculus
Source: miEAA, NPInter mature

microRNAs (5):
- mmu-miR-21a-3p
- mmu-miR-674-3p
- mmu-miR-378a-3p
- mmu-miR-1955-5p
- mmu-miR-6240

microRNA set: Nisch
